DNA topoisomerase type II (double strand cut, ATP-hydrolyzing) activity
Mus musculus, Gene Ontology annotations

Catalysis of a DNA topological transformation by transiently cleaving a pair of complementary DNA strands to form a gate through which a second double-stranded DNA segment is passed, after which the severed strands in the first DNA segment are rejoined, driven by ATP hydrolysis. The enzyme changes the linking number in multiples of 2.

Identifier: GO:0003918
Synonyms: DNA topoisomerase type II activity
Parent terms: is a DNA topoisomerase activity; is a ATP-dependent activity, acting on DNA
Aspect: molecular function
Evidence codes: IBA biological aspect of ancestor; IDA direct assay; IEA electronic annotation; IGI genetic interaction; IMP mutant phenotype; ISO sequence orthology; ISS sequence or structural similarity; NAS non-traceable author statement

Genes annotated directly (3):
- Spo11 (SPO11 initiator of meiotic double stranded breaks): enables, IEA
- Top2a (topoisomerase (DNA) II alpha): enables, IDA PMID:1331984; IGI with SGD:S000005032 PMID:1331984; IDA PMID:7842491; IGI with SGD:S000005032 PMID:7937150; 5 more
- Top2b (topoisomerase (DNA) II beta): enables, IMP PMID:31409799; IEA; ISS; IBA; 1 more

Complexes and other annotated entities (1):
- SPO11 meiotic recombination initiation complex: enables, NAS PMID:26917764
